Organism: Saccharomyces cerevisiae S288C
Source: Gene Ontology annotations
Aspect: molecular function
Evidence codes: IDA direct assay; IEA electronic annotation; IGI genetic interaction; IMP mutant phenotype; ISS sequence or structural similarity

Genes annotated directly (5):
- NEO1 (aminophospholipid-translocating P4-type ATPase NEO1): enables, IDA PMID:34645814; IEA
- DNF1 (aminophospholipid-translocating P4-type ATPase DNF1): enables, IDA PMID:12631737; IDA PMID:22308393; IEA
- DNF3 (aminophospholipid-translocating P4-type ATPase DNF3): enables, IGI with DRS2 PMID:16452632; IMP (part of phospholipid translocation; occurs in plasma membrane) PMID:32661085; IEA
- DRS2 (aminophospholipid-translocating P4-type ATPase DRS2): enables, IMP PMID:15249668; IGI with DNF3 PMID:16452632; IMP PMID:16452632; IDA PMID:24045945; 3 more
- DNF2 (aminophospholipid-translocating P4-type ATPase DNF2): enables, IMP PMID:12631737; ISS; IEA

GO term: phosphatidylserine flippase activity
Catalysis of the movement of phosphatidylserine from the exoplasmic to the cytosolic leaflet of a membrane, using energy from the hydrolysis of ATP.
Identifier: GO:0140346
Synonyms: phosphatidylserine flippase activity (exoplasmic to cytosolic leaflet)
Parent terms: is a aminophospholipid flippase activity; is a glycerophospholipid flippase activity
